Organism: Homo sapiens
Source: Harmonizome dataset COMPARTMENTS Text-mining Protein Localization Evidence Scores
Set type: cellular component
Association: protein-cellular component associations from automated text-mining of biomedical literature
Measurement: association by text-mining

Genes (22):
ATP12A, ATP4A, GAST, EZR, FUT1, IQGAP2, DNAH8, CTSE, ABO, FUT2, MCOLN1, NONO, CBLIF, MFGE8, HGS, DBN1, L1CAM, IQGAP1, MGAT4C, ADCYAP1, ARF6, CDC42

Gene set: intracellular canaliculus
An apical plasma membrane part that forms a narrow enfolded luminal membrane channel, lined with numerous microvilli, that appears to extend into the cytoplasm of the cell. A specialized network of intracellular canaliculi is a characteristic feature of parietal cells of the gastric mucosa in vertebrates. (Gene Ontology, GO_0046691)
